G-quadruplex RNA binding
Homo sapiens, Harmonizome dataset GO Molecular Function Annotations 2023

Interacting selectively and non-covalently with G-quadruplex RNA structures, in which groups of four guanines adopt a flat, cyclic hydrogen-bonding arrangement known as a guanine tetrad. (Gene Ontology, GO_0002151)

Link: http://amigo.geneontology.org/amigo/term/GO:0002151
Set type: molecular function
Association: gene-molecular function associations from curated gene annotations
Measurement: association by literature curation

Genes (7):
XRN1, FMR1, DHX30, LIN28A, AFF2, DHX36, MCRS1
